Organism: Homo sapiens
Source: KEA3, NetworKIN library
Content: substrates predicted by NetworKIN

Predicted substrates (362):
TNFAIP3 CD5 PRKCE BLNK CLDN1 MSN TGFB1I1 CCND1 EPS8 EPHA5 PTEN EGFR PRKCG POLR3C TRAF1 VIM ATF2 DAB2 EP300 MAPK1 GUCY1A1 PPP3CA CACNG2 MUM1 SPRY4
CEACAM1 CD247 GNAQ PRKAA2 TERF2IP TYK2 IKBKB EPHA2 EZH2 IQGAP1 RB1 LYN MAPK3 KLC2 OPRM1 LTB4R CEBPB RPS6 AKR1C2 VAV2 PRKD1 PAK4 CCR10 ICAM1 FGF2
TPBG CD44 BCL2 MBP CDC25C CACNB2 TLR4 TFRC ENAH CCR7 ITGB4 JUN F11R GUCY2C HSP90AA1 CDH1 NPR1 NOS3 RPS6KA4 PTPN22 TNNI3 BCAR3 CDCP1 LCP2 PIP5K1B
IKBKG FYB1 SLC9A1 TANK CYTH1 ELMO1 BCL10 EIF2AK2 MATR3 NFKBIA SLC12A2 ATM ITIH2 PAK2 KIF2C IKBKE CLDN4 FARP2 CTPS2 DGKD LCK BID AMOT CTCF NEFL
NET1 EWSR1 SMAD6 NPR2 ATP5F1C TRPV6 CRK ANXA1 AGTR1 MARCKSL1 YWHAB CASP9 CALD1 CD3G AC012652.1 ACTG1 NCOA6 FLT1 SIRPA EDNRA PITPNA SYK MAP3K4 VCL MARCKS
NCOR2 RIPK2 TJP2 RPS6KB1 REL RHOD PLD2 SLC9A3 NTSR1 SH2D1A MAP3K20 CTPS1 CFTR KRT18 NUCLEOLIN BRAF SLK BRPF3 PAG1 SOS1 MAPK8 EPHA3 HRAS ACIN1 NGEF
GRM7 YWHAH PDE3A ADCY9 GRK2 CREBBP BACH2 ABL2 CASR CLIP1 DNAJA3 CD40 CFLAR CREB1 RHOQ TP53 RALA CUX1 SPN PFKFB3 RPS6KA3 NF2 ADCY1 PTGS2 NEDD9
ADRB2 SLC12A1 ROCK2 TJP1 L1CAM GRIN2B IL2RA GRM5 GPRC6A ZFP36 JUNB JAK1 TAB2 PLK1 EPHA4 LPAR1 PRKAR2B FYN GNAZ YBX3 HABP4 IRS1 CD2AP ARHGDIA AKT1
EIF3A P2RY2 RASGRP3 FOXO3 TRAF2 PHIP CARD11 FLNA KHDRBS1 TAL1 GIT2 S1PR1 SNAP23 ARAF YEATS2 TPR PEBP1 CASP6 ADCY2 TRPV1 SRC TJP3 SPRY2 DAPP1 PTK2B
EZR DNM2 PTPN1 RPTOR DPP4 MAPK7 DR1 RACK1 GRAP2 CHUK GNAI2 STK3 CD4 OCLN RHOA WEE1 BRCA2 ITPR3 PDPK1 CTTN VCP STK39 FPR2 JUND CLDN7
SQSTM1 GAB2 CAMK4 FOXP1 TRPC3 PXN PLEK NHERF1 CTNNA1 ITGB7 IL12B KCNJ1 MYC YES1 IRF3 CDH5 LIMK1 KIF23 VASP FBXL20 IL6ST NUMB GNA12 NF1 TOP1
AR CSK GJA1 NFATC2 SH3GL1 BDKRB2 PIP4K2C RIPK1 ICAM3 PLCB1 NCF1C ACTB CASP8 VTN EDAR IRAK3 MALT1 DRD2 CASP3 NCOR1 OPTN FOXO1 GRIN2A PLD1 CACNA1E
MAP3K8 CABIN1 CAV1 KALRN PDGFRA UBTF SNX18 CTNNB1 NFKB2 STAT3 BCAR1 PRKCZ MAPK8IP3 BCR AKAP12 CACNA1H ZAP70 LPP ESR1 PIK3C2A PIP4K2A MAPK10 BX276089.2 DUSP16 HDAC1
YWHAZ PRKCA TSC2 CTNND1 MYO3A GATA4 CCKAR KIT PTPN12 KNG1 MAP3K1 EIF2S1 RAF1 RELA GJB1 GNA15 PRKCQ DOCK1 STK4 NFKBIE ERBB2 TSC1 PRKCH DLGAP3 CIT
AP003355.2 RPS6KB2 RASGRP1 RND3 PRKCD ADCY6 PARD3 MAP3K7 WIPF1 BTK ADRA1B INSR

Kinase: PKCtheta (protein kinase C theta)
